Organism: Rattus norvegicus
Source: Gene Ontology annotations
Aspect: cellular component
Evidence codes: EXP inferred from experiment; IBA biological aspect of ancestor; IDA direct assay; IEA electronic annotation; IEP expression pattern; IMP mutant phenotype; ISO sequence orthology

Genes annotated directly (19):
- AABR07048992.1: located in, IEA
- Arhgef9 (Cdc42 guanine nucleotide exchange factor 9): is active in, IDA (part of brain) PMID:21681748
- Chrna7 (cholinergic receptor nicotinic alpha 7 subunit): is active in, EXP (part of hippocampal formation) PMID:21762741; IDA (part of hippocampal formation) PMID:21762741
- Eif2b2 (eukaryotic translation initiation factor 2B subunit beta): is active in, IDA (part of spinal cord) PMID:9870948
- Glra1 (glycine receptor, alpha 1): is active in, IDA (part of pons) PMID:25339867; IBA; ISO
- Glra2 (glycine receptor, alpha 2): is active in, IBA; ISO
- Glra3 (glycine receptor, alpha 3): is active in, IDA (part of retina) PMID:22574341; IBA; ISO
- Glra4 (glycine receptor alpha 4): is active in, IBA; IEA; ISO
- Glrb (glycine receptor, beta): is active in, IDA (part of spinal cord) PMID:22592841; IBA; IEA; ISO | located in, IEA
- Gphn (gephyrin): is active in, IDA (part of spinal cord) PMID:8264797; IMP (part of spinal cord) PMID:8264797; IDA (part of spinal cord) PMID:9714149
- Haus8l2 (HAUS augmin-like complex, subunit 8 like 2): located in, IEA | is active in, IEA
- Hspa8 (heat shock protein family A (Hsp70) member 8): is active in, EXP (part of spinal cord) PMID:21209184; IDA (part of spinal cord) PMID:21209184; IMP (part of spinal cord) PMID:21209184; IEA; 1 more | located in, IEA
- Iqsec3 (IQ motif and Sec7 domain ArfGEF 3): is active in, ISO
- Itgb1 (integrin subunit beta 1): is active in, EXP (part of spinal cord) PMID:20935643; IDA (part of spinal cord) PMID:20935643 | located in, IEA
- Itgb3 (integrin subunit beta 3): is active in, EXP (part of spinal cord) PMID:20935643; IDA (part of spinal cord) PMID:20935643 | located in, IEA
- Kcnc4 (potassium voltage-gated channel subfamily C member 4): is active in, IDA (part of spinal cord) PMID:15207333
- Nlgn2 (neuroligin 2): is active in, IEA; ISO
- Nppa (natriuretic peptide A): is active in, EXP (part of spinal cord) PMID:24060848; IDA (part of spinal cord) PMID:24060848; IMP (part of spinal cord) PMID:24060848
- Slc6a5 (solute carrier family 6 member 5): is active in, IDA (part of spinal cord) PMID:19374720; IDA (part of brainstem) PMID:19374720; IEP (part of spinal cord) PMID:19374720; IEP (part of brainstem) PMID:19374720; 3 more

GO term: glycinergic synapse
A synapse that uses glycine as a neurotransmitter.
Identifier: GO:0098690
Parent terms: is a synapse
